# microtia with meatal atresia and conductive deafness

Organism: Homo sapiens
Source: GenCC gene-disease validity submissions

Genes (1):
- HOXA4 (homeobox A4): limited (autosomal dominant, PanelApp Australia) PMID:22371315 PMID:33193662

Identifier: MONDO:0009634
